# negative regulation of cell integrity MAPK cascade

Organism: Candida albicans SC5314
Source: Gene Ontology annotations
Aspect: biological process
Evidence codes: IEA electronic annotation

Any process that stops, prevents or reduces the frequency, rate or extent of a cell integrity MAPK cascade.

Genes annotated directly (3):
- ASC1 (40S ribosomal protein RACK1): acts upstream of or within, IEA
- CAALFM_C603380WA (uncharacterized protein): acts upstream of or within, IEA
- RGD1 (Rgd1p): acts upstream of or within, IEA

Identifier: GO:1903138
Synonyms: negative regulation of cell integrity MAPK pathway
Parent terms: is a negative regulation of stress-activated MAPK cascade; is a regulation of cell integrity MAPK cascade
Regulates: negatively regulates cell integrity MAPK cascade
